Panel: G2P Skin panel (part 2 of 3)
Species: Homo sapiens
Database: Gene2Phenotype (EMBL-EBI)

Genes, continued:
- FBLN5: FBLN5-related cutis laxa (definitive, biallelic autosomal, loss of function) PMID:12189163; FBLN5-related cutis laxa  (definitive, monoallelic autosomal, dominant negative) PMID:12618961
- FBN1: FBN1-related Marfan syndrome (definitive, monoallelic autosomal, loss of function) PMID:8428751; FBN1-related Weill-Marchesani syndrome (strong, monoallelic autosomal, undetermined) PMID:8406497; FBN1-related isolated ectopia lentis (limited, monoallelic autosomal, undetermined) PMID:22539873; FBN1-related Marfan syndrome (definitive, biallelic autosomal, loss of function) PMID:8428751
- FDPS: FDPS-related porokeratosis, multiple types (moderate, monoallelic autosomal, undetermined) PMID:28777842
- FERMT1: FERMT1-related Kindler syndrome (definitive, biallelic autosomal, loss of function) PMID:12789646
- FGFR2: FGFR2-related Crouzon syndrome (definitive, monoallelic autosomal, gain of function) PMID:9152842; FGFR2-related Apert Syndrome (definitive, monoallelic autosomal, gain of function) PMID:7719344; FGFR2-related lacrimo-auriculo-dento-digital syndrome (LADD)  (definitive, monoallelic autosomal, gain of function); FGFR2-related Jackson-Weiss syndrome (definitive, monoallelic autosomal, gain of function) PMID:7874170; 3 more
- FGFR3: FGFR3-related Crouzon syndrome with acanthosis nigricans (definitive, monoallelic autosomal, gain of function) PMID:7493034
- FH: FH-related fumarase deficiency (definitive, biallelic autosomal, loss of function) PMID:8200987; FH-related leiomyomatosis and renal cell cancer (definitive, monoallelic autosomal, loss of function) PMID:15663510
- FKBP15: FKBP15-related Wiskott-Aldrich syndrome (definitive, monoallelic autosomal, loss of function) PMID:8069912
- FLCN: FLCN-related Birt-Hogg-Dube syndrome (definitive, monoallelic autosomal, loss of function) PMID:18234728
- FLG: FLG-related ichthyosis vulgaris (limited, biallelic autosomal, loss of function) PMID:16444271
- FLG2: FLG2-related peeling skin syndrome (strong, biallelic autosomal, undetermined) PMID:28884927
- FLNA: FLNA-related epileptic encephalopathy (definitive, monoallelic X heterozygous, undetermined) PMID:23934111; FLNA-related terminal osseous dysplasia (definitive, monoallelic X hemizygous, loss of function) PMID:10982965; FLNA-related Melnick-Needles syndrome (definitive, monoallelic X heterozygous, undetermined) PMID:12612583; FLNA-related otopalatodigital syndrome (definitive, monoallelic X hemizygous, undetermined) PMID:15654694; 1 more
- FLT4: FLT4-related Milroy disease (definitive, monoallelic autosomal, undetermined) PMID:10835628
- FOXC2: FOXC2-related lymphedema-distichiasis syndrome (definitive, monoallelic autosomal, loss of function) PMID:14269895
- FOXP3: FOXP3-related IPEX syndrome (definitive, monoallelic X hemizygous, loss of function) PMID:17635943
- FUCA1: FUCA1-related fucosidosis (definitive, biallelic autosomal, loss of function) PMID:8401503
- G6PC1: G6PC1-related glycogen storage disease (definitive, biallelic autosomal, loss of function) PMID:8211187
- GALNT3: GALNT3-related calcinosis, tumoral with hyperphosphataemia (definitive, biallelic autosomal, loss of function) PMID:15133511
- GAN: GAN-related giant axonal neuropathy (definitive, biallelic autosomal, loss of function) PMID:11062483
- GBA1: GBA1-related Gaucher disease perinatal lethal (definitive, biallelic autosomal, loss of function)
- GDF2: GDF2-related telangiectasia, hereditary haemorrhagic (limited, monoallelic autosomal, undetermined) PMID:34611981
- GJA1: GJA1-related Hallermann-Streiff syndrome (limited, biallelic autosomal, undetermined) PMID:14981729; GJA1-related hypoplastic left heart syndrome (definitive, monoallelic autosomal, undetermined) PMID:11470490; GJA1-related oculodentodigital dysplasia (definitive, biallelic autosomal, loss of function) PMID:16816024; GJA1-related oculodentodigital dysplasia (definitive, monoallelic autosomal, dominant negative) PMID:2157843; 2 more
- GJB2: GJB2-related deafness  (definitive, biallelic autosomal, loss of function) PMID:10982182; GJB2-related ichthyosis hystrix-like with deafness syndrome (definitive, monoallelic autosomal, undetermined) PMID:10633135; GJB2-related knuckle pads, leuconychia and sensorineural deafness (definitive, monoallelic autosomal, undetermined) PMID:15952212; GJB2-related keratoderma, palmoplantar, with deafness (definitive, monoallelic autosomal, undetermined) PMID:10633135; 2 more
- GJB3: GJB3-related erythrokeratodermia variabilis et progressiva (strong, monoallelic autosomal, undetermined); GJB3-related deafness (moderate, monoallelic autosomal, loss of function); GJB3-related deafness (moderate, biallelic autosomal, loss of function)
- GJB6: GJB6-related deafness (limited, biallelic autosomal, loss of function) PMID:11807148; GJB6-related ectodermal dysplasia, Clouston type (definitive, monoallelic autosomal, undetermined) PMID:11017065
- GLA: GLA-related Fabry disease (definitive, monoallelic X hemizygous, loss of function) PMID:2160973
- GLB1: GLB1-related GM1-gangliosidosis, type 3 (definitive, biallelic autosomal, loss of function) PMID:11511921
- GLMN: GLMN-related glomuvenous malformations (definitive, monoallelic autosomal, loss of function) PMID:11175297
- GNAS: GNAS-related McCune-Albright syndrome (definitive, monoallelic autosomal, gain of function) PMID:15126527; GNAS-related osseous heteroplasia, progressive (definitive, monoallelic autosomal, loss of function) PMID:11784876
- GNPTAB: GNPTAB-related mucolipidosis type III complementation group A (definitive, biallelic autosomal, loss of function) PMID:16465621
- GNPTG: GNPTG-related mucolipidosis type III complementation group C (definitive, biallelic autosomal, loss of function) PMID:19370764
- GPC3 (glypican 3): GPC3-related Simpson-Golabi-Behmel syndrome (definitive, monoallelic X hemizygous, loss of function) PMID:8589713
- GPNMB: GPNMB-related amyloidosis, primary localised cutaneous (definitive, biallelic autosomal, undetermined) PMID:34551863
- GTF2E2: GTF2E2-related DNA repair-proficient trichothiodystrophy (strong, biallelic autosomal, undetermined) PMID:26996949
- H1-4: H1-4-related Rahman syndrome (strong, monoallelic autosomal, loss of function) PMID:28475857
- HAMP: HAMP-related haemochromatosis, juvenile (definitive, biallelic autosomal, loss of function) PMID:12469120
- HAVCR2 (hepatitis A virus cellular receptor 2): HAVCR2-related T-cell lymphoma, subcutaneous panniculitis-like (definitive, biallelic autosomal, undetermined) PMID:30374066
- HCCS: HCCS-related linear skin defects with microphthalmia (moderate, monoallelic X heterozygous, loss of function) PMID:17033964
- HCK: HCK-related pulmonary and cutaneous vasculitis (limited, monoallelic autosomal, undetermined) PMID:34536415
- HFE (homeostatic iron regulator): HFE-related haemochromatosis (definitive, biallelic autosomal, loss of function) PMID:8696333
- HJV: HJV-related haemochromatosis, juvenile (definitive, biallelic autosomal, loss of function) PMID:14982873
- HLCS: HLCS-related holocarboxylase synthetase deficiency (definitive, biallelic autosomal, loss of function)
- HOXC13: HOXC13-related pure hair and nail ectodermal dysplasia (definitive, biallelic autosomal, loss of function) PMID:23315978
- HPRT1 (hypoxanthine phosphoribosyltransferase 1): HPRT1-related Lesch-Nyhan syndrome (definitive, monoallelic X hemizygous, loss of function) PMID:23975452
- HPS1 (HPS1 biogenesis of lysosomal organelles complex 3 subunit 1): HPS1-related Hermansky-Pudlak syndrome (definitive, biallelic autosomal, loss of function) PMID:10971344
- HPS4: HPS4-related Hermansky-Pudlak syndrome (definitive, biallelic autosomal, loss of function) PMID:11836498
- HPS5: HPS5-related Hermansky-Pudlak syndrome (definitive, biallelic autosomal, loss of function) PMID:12548288
- HPS6: HPS6-related Hermansky-Pudlak syndrome (definitive, biallelic autosomal, loss of function) PMID:12548288
- HR: HR-related alopecia universalis congenita (definitive, biallelic autosomal, undetermined) PMID:19897589; HR-related atrichia with papular lesions (definitive, biallelic autosomal, loss of function) PMID:12271294
- HRAS: HRAS-related Costello syndrome (definitive, monoallelic autosomal, gain of function) PMID:16443854; HRAS-related congenital myopathy with excess of muscle spindles (definitive, monoallelic autosomal, gain of function) PMID:16443854
- HRURF: HRURF-related Marie Unna hereditary hypotrichosis  (moderate, monoallelic autosomal, undetermined) PMID:19122663
- ICOS: ICOS-related combined immunodeficiency with recurrent sinopulmonary infections and recalcitrant warts (moderate, biallelic autosomal, undetermined) PMID:35276224
- IKBKG: IKBKG-related incontinentia pigmenti (definitive, monoallelic X heterozygous, loss of function) PMID:9450877; IKBKG-related ectodermal dysplasia and immunodeficiency (definitive, monoallelic X hemizygous, loss of function) PMID:15577852
- IL36RN: IL36RN-related psoriasis, pustular (limited, biallelic autosomal, undetermined) PMID:30036598
- IL6: IL6-related Kaposi sarcoma (definitive, monoallelic autosomal, undetermined) PMID:11001912
- IL7: IL7-related epidermodysplasia verruciformis, susceptibility to (limited, biallelic autosomal, undetermined) PMID:25981006
- INSR (insulin receptor): INSR-related acanthosis nigricans and insulin resistance syndrome (definitive, monoallelic autosomal, dominant negative) PMID:2544988; INSR-related leprechaunism (definitive, biallelic autosomal, loss of function) PMID:8105179
- IRF6 (interferon regulatory factor 6): IRF6-related Van der Woude syndrome (definitive, monoallelic autosomal, loss of function) PMID:12219090; IRF6-related popliteal pterygium syndrome (definitive, monoallelic autosomal, gain of function) PMID:12219090
- ITGA6: ITGA6-related epidermolysis bullosa with pyloric atresia (limited, monoallelic autosomal, loss of function) PMID:9185503
- ITGB4: ITGB4-related epidermolysis bullosa simplex (Weber Cockayne) (definitive, monoallelic autosomal, dominant negative) PMID:12485428; ITGB4-related epidermolysis bullosa junctional (strong, biallelic autosomal, loss of function) PMID:10792571
- JUP: JUP-related Naxos disease (strong, biallelic autosomal, undetermined) PMID:10902626
- KANK2 (KN motif and ankyrin repeat domains 2): KANK2-related palmoplantar keratoderma and woolly hair (limited, biallelic autosomal, undetermined) PMID:24671081
- KCNH1: KCNH1-related Zimmermann-Laband syndrome (strong, monoallelic autosomal, undetermined) PMID:25915598; KCNH1-related Temple-Baraitser syndrome (strong, monoallelic autosomal, gain of function) PMID:25420144
- KCNK4: KCNK4-related facial dysmorphism, hypertrichosis, epilepsy, intellectual and developmental delay, and gingival overgrowth syndrome (limited, monoallelic autosomal, gain of function) PMID:30290154
- KCTD1: KCTD1-related scalp-ear-nipple syndrome (limited, monoallelic autosomal, gain of function) PMID:23541344
- KDSR: KDSR-related erythrokeratodermiavariabilis et progressiva (limited, biallelic autosomal, undetermined) PMID:30467204
- KIT: KIT-related piebaldism (definitive, monoallelic autosomal, loss of function) PMID:1717985; KIT-related familial gastro-intestinal stromal tumours (definitive, monoallelic autosomal, undetermined) PMID:11073817
- KLHL24: KLHL24-related epidermolysis bullosa simplex, generalised intermediate, with or without cardiomyopathy (moderate, monoallelic autosomal, undetermined) PMID:30579426
- KMT2A: KMT2A-related Wiedemann-Steiner syndrome (definitive, monoallelic autosomal, loss of function) PMID:22795537
- KRAS: KRAS-related cardiofaciocutaneous syndrome (definitive, monoallelic autosomal, gain of function); KRAS-related Noonan syndrome (definitive, monoallelic autosomal, gain of function) PMID:19396835
- KRIT1 (KRIT1 ankyrin repeat containing): KRIT1-related cerebral cavernous malformation (definitive, monoallelic autosomal, loss of function) PMID:10508515
- KRT1: KRT1-related ichthyosiform erythroderma, bullous (definitive, monoallelic autosomal, dominant negative) PMID:1380725; KRT1-related ichthyosis, cyclic with epidermolytic hyperkeratosis (definitive, monoallelic autosomal, dominant negative) PMID:10053007; KRT1-related ichthyosis hystrix, Curth-Macklin type (definitive, monoallelic autosomal, dominant negative) PMID:11286616; KRT1-related palmoplantar keratoderma Vorner-Unna-Thost (non-epidermolytic) (definitive, monoallelic autosomal, dominant negative) PMID:7528239
- KRT10: KRT10-related ichthyosiform erythroderma, bullous (definitive, monoallelic autosomal, dominant negative) PMID:1380725; KRT10-related ichthyosis, cyclic with epidermolytic hyperkeratosis (definitive, monoallelic autosomal, dominant negative) PMID:9036939
- KRT13: KRT13-related white sponge naevus (definitive, monoallelic autosomal, dominant negative) PMID:7493031
- KRT14: KRT14-related epidermolysis bullosa simplex localised (Weber Cockayne) (definitive, monoallelic autosomal, dominant negative) PMID:7506606; KRT14-related epidermolysis bullosa simplex generalised intermediate (Köbner) (definitive, monoallelic autosomal, dominant negative) PMID:7682883; KRT14-related epidermolysis bullosa simplex generalised severe (Dowling-Meara) (definitive, monoallelic autosomal, dominant negative) PMID:1717157; KRT14-related epidermolysis bullosa simplex (definitive, biallelic autosomal, loss of function) PMID:7526933; 1 more
- KRT16: KRT16-related pachyonychia congenita Jadassohn-Lewandowsky (definitive, monoallelic autosomal, dominant negative) PMID:7539673; KRT16-related palmoplantar keratoderma Vorner-Unna-Thost (non-epidermolytic) (definitive, monoallelic autosomal, dominant negative) PMID:8595410
- KRT17: KRT17-related steatocystoma multiplex (definitive, monoallelic autosomal, loss of function) PMID:9008238; KRT17-related pachyonychia congenita, Jackson-Lawler type (definitive, monoallelic autosomal, dominant negative) PMID:7539673
- KRT2: KRT2-related ichthyosis Bullosa of Siemens (definitive, monoallelic autosomal, loss of function) PMID:7524919
- KRT25: KRT25-related woolly hair (moderate, biallelic autosomal, undetermined) PMID:33988877
- KRT4 (keratin 4): KRT4-related white sponge naevus (definitive, monoallelic autosomal, dominant negative) PMID:7493030
- KRT5: KRT5-related Dowling-Degos disease (definitive, monoallelic autosomal, loss of function) PMID:16465624; KRT5-related epidermolysis bullosa simplex localised (Weber cockayne) (definitive, monoallelic autosomal, dominant negative) PMID:7688477; KRT5-related epidermolysis bullosa simplex generalised intermediate (Köbner) (definitive, monoallelic autosomal, dominant negative) PMID:7686424; KRT5-related epidermolysis bullosa simplex generalised severe (Dowling-Meara) (definitive, monoallelic autosomal, dominant negative) PMID:1372711; 1 more
- KRT6A: KRT6A-related pachyonychia congenita Jadassohn-Lewandowsky (definitive, monoallelic autosomal, dominant negative) PMID:7545493
- KRT6B: KRT6B-related pachyonychia congenita Jackson-Lawler (definitive, monoallelic autosomal, dominant negative) PMID:9618173
- KRT71: KRT71-related hypotrichosis (limited, monoallelic autosomal, undetermined) PMID:22592156
- KRT74: KRT74-related hypotrichosis and/or woolly hair (moderate, monoallelic autosomal, undetermined) PMID:21188418
- KRT81: KRT81-related monilethrix (moderate, monoallelic autosomal, dominant negative) PMID:25557232
- KRT83 (keratin 83): KRT83-related monilethrix (moderate, monoallelic autosomal, dominant negative) PMID:25557232
- KRT85: KRT85-related cctodermal dysplasia, pure hair/nail type (definitive, biallelic autosomal, loss of function) PMID:16525032
- KRT86: KRT86-related monilethrix (moderate, monoallelic autosomal, dominant negative) PMID:9241275
- KRT9: KRT9-related palmoplantar keratoderma Vorner-Unna-Thost (epidermolytic) (definitive, monoallelic autosomal, dominant negative) PMID:7512862
- LAMA3: LAMA3-related laryngoonychocutaneous syndrome (definitive, biallelic autosomal, loss of function) PMID:12915477
- LAMB1: LAMB1-related cobblestone brain malformation without muscular or ocular abnormalities (strong, biallelic autosomal, loss of function)
- LAMB3: LAMB3-related epidermolysis bullosa junctional (lethal Herlitz) (definitive, biallelic autosomal, loss of function) PMID:8012393
- LAMC2: LAMC2-related epidermolysis bullosa junctional (lethal Herlitz) (definitive, biallelic autosomal, loss of function) PMID:8012393
- LDLR: LDLR-related hypercholesterolaemia (definitive, monoallelic autosomal, loss of function) PMID:2088165
- LDLRAP1: LDLRAP1-related hypercholesterolaemia (definitive, biallelic autosomal, loss of function) PMID:11326085
- LEMD2: LEMD2-related early progeroid syndrome (moderate, monoallelic autosomal, undetermined) PMID:30905398
- LEMD3: LEMD3-related Buschke-Ollendorff syndrome (definitive, monoallelic autosomal, loss of function) PMID:9295073
- LIFR: LIFR-related Stuve-Wiedeman syndrome (definitive, biallelic autosomal, loss of function) PMID:14740318
- LIG4: LIG4-related syndrome (definitive, biallelic autosomal, loss of function) PMID:11779494
- LIPH: LIPH-related woolly hair with or without hypotrichosis/hypotrichosis  (definitive, biallelic autosomal, undetermined) PMID:19536142
- LIPI: LIPI-related hypertriglycidaemia, familial (definitive, monoallelic autosomal, loss of function) PMID:25487149
- LMNA: LMNA-related familial partial lipodystrophy (definitive, monoallelic autosomal, undetermined) PMID:10739751; LMNA-related Charcot-Marie-Tooth disease (limited, biallelic autosomal, undetermined); LMNA-related Hutchinson-Gilford progeria syndrome (definitive, monoallelic autosomal, gain of function); LMNA-related Emery-Dreifuss muscular dystrophy (definitive, monoallelic autosomal, loss of function); 3 more
- LMX1B: LMX1B-related nail-patella syndrome (definitive, monoallelic autosomal, loss of function) PMID:18414507
- LORICRIN (loricrin cornified envelope precursor protein): LORICRIN-related palmoplantar keratoderma Vohwinkel syndrome with ichthyosis  (definitive, monoallelic autosomal, undetermined) PMID:8673107
- LOX: LOX-related congenital cutis laxawith pulmonary failure and arterial tortuosity (limited, biallelic autosomal, undetermined) PMID:33866545
- LPAR6: LPAR6-related hypotrichosis/woolly hair with or without hypotrichosis  (strong, biallelic autosomal, undetermined) PMID:31077348
- LPL (lipoprotein lipase): LPL-related hyperlipoproteinaemia (definitive, biallelic autosomal, loss of function) PMID:11334614
- LSS: LSS-related hypotrichosis (limited, biallelic autosomal, undetermined) PMID:31322293; LSS-related palmoplantar keratoderma-congenital alopecia syndrome (limited, biallelic autosomal, undetermined) PMID:35413293
- LTBP1: LTBP1-related cutis laxa and craniosynostosis (strong, biallelic autosomal, loss of function) PMID:33991472
- LTV1 (LTV1 ribosome biogenesis factor): LTV1-related inflammatory poikiloderma with hair abnormalities and acral keratoses (limited, biallelic autosomal, undetermined) PMID:34999892
- LYST: LYST-related  Chediak-Higashi syndrome (definitive, biallelic autosomal, loss of function) PMID:11857544
- MAN2B1: MAN2B1-related lysosomal alpha-mannosidosis (definitive, biallelic autosomal, loss of function) PMID:4358183
- MAPK1: MAPK1-related Noonan syndrome (moderate, monoallelic autosomal, gain of function) PMID:32721402
- MAPRE2: MAPRE2-related symmetric circumferential skin creases, congenital (moderate, monoallelic autosomal, undetermined) PMID:31903734
- MBTPS2: MBTPS2-related keratosis follicularis spinulosa decalvans (definitive, monoallelic X hemizygous, loss of function) PMID:20672378; MBTPS2-related Olmsted syndrome (strong, monoallelic X hemizygous, undetermined) PMID:24313295
- MC2R: MC2R-related glucocorticoid deficiency (definitive, biallelic autosomal, loss of function) PMID:8094489
- MED12 (mediator complex subunit 12): MED12-related Opitz-Kaveggia syndrome (definitive, monoallelic X hemizygous, undetermined) PMID:17334363
- MEFV: MEFV-related familial mediterranean fever (definitive, biallelic autosomal, loss of function) PMID:9288758
- MEN1: MEN1-related multiple endocrine neoplasia (definitive, monoallelic autosomal, loss of function) PMID:12050235
- MITF: MITF-related Tietz syndrome (definitive, monoallelic autosomal, undetermined) PMID:8589691; MITF-related Waardenburg syndrome (definitive, monoallelic autosomal, loss of function) PMID:9158138; MITF-related coloboma, osteopetrosis, microphthalmia, macrocephaly, albinism, and deafness (COMMAD syndrome) (strong, biallelic autosomal, loss of function) PMID:27889061
- MLH1: MLH1-related Muir-Torre syndrome (definitive, monoallelic autosomal, loss of function) PMID:4063166; MLH1-related constitutional mismatch repair deficiency syndrome (CMMRD) (definitive, biallelic autosomal, loss of function) PMID:17440981
- MLPH: MLPH-related Griscelli syndrome (definitive, biallelic autosomal, loss of function) PMID:22711375
- MMP2: MMP2-related Winchester syndrome (definitive, biallelic autosomal, loss of function) PMID:11431697
- MPDU1: MPDU1-related congenital disorder of glycosylation (definitive, biallelic autosomal, loss of function) PMID:11733556
- MPLKIP (M-phase specific PLK1 interacting protein): MPLKIP-related trichothiodystrophy, non photosensitive (definitive, biallelic autosomal, loss of function) PMID:15645389
- MPO: MPO-related generalised pustular psoriasis (limited, biallelic autosomal, undetermined) PMID:32758448
- MRAP: MRAP-related glucocorticoid deficiency (definitive, biallelic autosomal, loss of function) PMID:19558534
- MRE11: MRE11-related ataxia telangiectasia-like disorder (definitive, biallelic autosomal, loss of function) PMID:10612394
- MSH2: MSH2-related constitutional mismatch repair deficiency syndrome (CMMRD) (definitive, biallelic autosomal, loss of function) PMID:26318770; MSH2-related Muir-Torre syndrome (definitive, monoallelic autosomal, loss of function) PMID:10528862
- MSX1 (msh homeobox 1): MSX1-related cleft lip with or without cleft palate (definitive, monoallelic autosomal, loss of function) PMID:15354328
- MVD: MVD-related porokeratosis, multiple types (strong, monoallelic autosomal, undetermined) PMID:29722423
- MVK: MVK-related hyper-IgD syndrome (definitive, biallelic autosomal, loss of function) PMID:11313769; MVK-related porokeratosis, multiple types (definitive, monoallelic autosomal, undetermined) PMID:25059119
- MYH8: MYH8-related Carney complex variant  (refuted, monoallelic autosomal, undetermined) PMID:15282353; MYH8-related Trismus-pseudocamptodactyly syndrome (strong, monoallelic autosomal, loss of function) PMID:20949528
- MYH9: MYH9-related elastin aggregation syndrome (moderate, monoallelic autosomal, undetermined) PMID:31125547
- MYO5A: MYO5A-related Griscelli syndrome (definitive, biallelic autosomal, loss of function) PMID:12148598
- NAGA: NAGA-related Kanzaki disease (definitive, biallelic autosomal, loss of function) PMID:8782044
- NAGLU: NAGLU-related mucopolysaccharidosis (definitive, biallelic autosomal, loss of function) PMID:10094189
- NCF1: NCF1-related chronic granulomatous disease cytochrome b positive (definitive, biallelic autosomal, loss of function) PMID:2770793
- NCF2: NCF2-related chronic granulomatous disease cytochrome b positive type II (definitive, biallelic autosomal, loss of function) PMID:2770793
- NECTIN1: NECTIN1-related cleft lip/palate-ectodermal dysplasia syndrome (moderate, biallelic autosomal, loss of function) PMID:10932188
- NF1: NF1-related neurofibromatosis (definitive, monoallelic autosomal, loss of function) PMID:12707950
- NF2: NF2-related schwannomatosis (definitive, monoallelic autosomal, loss of function) PMID:20930055
- NIPAL4: NIPAL4-related ichthyosis, congenital (definitive, biallelic autosomal, loss of function) PMID:15317751
- NIPBL: NIPBL-related Cornelia de Lange syndrome (definitive, monoallelic autosomal, loss of function) PMID:15146185
- NLRP2: NLRP2-related Nijmegan breakage syndrome (definitive, biallelic autosomal, loss of function) PMID:9590180
- NLRP3: NLRP3-related chronic neurologic cutaneous and articular syndrome (CINCA) (definitive, monoallelic autosomal, undetermined) PMID:12032915; NLRP3-related cold urticaria, familial (strong, monoallelic autosomal, gain of function) PMID:11687797; NLRP3-related familial cold autoinflammatory syndrome (definitive, monoallelic autosomal, undetermined) PMID:11687797
